Gene list: PMC5634336 F2
Species: Homo sapiens
Database: Enrichr library PFOCR Pathways 2023
Study: PMC5634336
Set type: genes read from a pathway figure of a published paper
Resource: https://pfocr.wikipathways.org/

Genes (9):
- EPO (erythropoietin)
- JAK1 (Janus kinase 1)
- JAK2 (Janus kinase 2)
- JAK3 (Janus kinase 3)
- STAT3 (signal transducer and activator of transcription 3)
- STAT4 (signal transducer and activator of transcription 4)
- STAT5A (signal transducer and activator of transcription 5A)
- TPO (thyroid peroxidase)
- TYK2 (tyrosine kinase 2)
